Organism: Danio rerio
Source: FishEnrichr library Phenotype GeneRIF Predicted zscore
Set type: genes predicted for the term from their co-expression with genes already linked to it

Genes (106):
- fzd7b (frizzled class receptor 7b)
- cdx4 (caudal type homeobox 4)
- dkc1 (dyskerin pseudouridine synthase 1)
- prim1 (DNA primase subunit 1)
- dpy30 (dpy-30 histone methyltransferase complex regulatory subunit)
- alcamb (activated leukocyte cell adhesion molecule b)
- sall4 (spalt-like transcription factor 4)
- panx1a (pannexin 1a)
- smo (smoothened, frizzled class receptor)
- esco2 (establishment of sister chromatid cohesion N-acetyltransferase 2)
- itga5 (integrin subunit alpha 5)
- ncaph (non-SMC condensin I complex, subunit H)
- smtlb (somatolactin beta)
- slc43a1a (solute carrier family 43 member 1a)
- nog1 (noggin 1)
- vrtn (vertebrae development associated)
- ajuba (ajuba LIM protein)
- asb11 (ankyrin repeat and SOCS box containing 11)
- hspb1 (heat shock protein family B (small) member 1)
- tdgf1 (teratocarcinoma-derived growth factor 1)
- fbl (fibrillarin rRNA 2'-O-methyltransferase)
- gpc4 (glypican 4)
- ddx27 (DEAD-box helicase 27)
- tbxta (T-box transcription factor Ta)
- efnb2b (ephrin B2b)
- vangl2 (VANGL planar cell polarity protein 2)
- ybx1 (Y box binding protein 1)
- cdkn1ca (cyclin dependent kinase inhibitor 1Ca)
- sox3 (SRY-box transcription factor 3)
- her8a (hairy-related 8a)
- apela (apelin receptor early endogenous ligand)
- bmp2b (bone morphogenetic protein 2b)
- ror2 (receptor tyrosine kinase-like orphan receptor 2)
- her1 (hairy-related 1)
- hdac1 (histone deacetylase 1)
- hes6 (hes family bHLH transcription factor 6)
- prps1a (phosphoribosyl pyrophosphate synthetase 1A)
- ccnd1 (cyclin D1)
- gata6 (GATA binding protein 6)
- sfrp1a (secreted frizzled-related protein 1a)
- ttk (ttk protein kinase)
- amotl2a (angiomotin like 2a)
- dld (deltaD)
- ruvbl2 (RuvB-like AAA ATPase 2)
- fzd7a (frizzled class receptor 7a)
- actl6a (actin like 6A)
- etv4 (ETS variant transcription factor 4)
- kri1 (KRI1 homolog)
- ssrp1a (structure specific recognition protein 1a)
- foxi1 (forkhead box i1)
- sec13 (SEC13 homolog, nuclear pore and COPII coat complex component)
- rbmx (RNA binding motif protein X-linked)
- rac1a (Rac family small GTPase 1a)
- dhx16 (DEAH-box helicase 16)
- hes3 (hes family bHLH transcription factor 3)
- snu13b (SNU13 homolog, small nuclear ribonucleoprotein b (U4/U6.U5))
- metap2b (methionyl aminopeptidase 2b)
- tbx16 (T-box transcription factor 16)
- sae1 (SUMO1 activating enzyme subunit 1)
- gsc (goosecoid)
- ddx39ab (DExD-box helicase 39Ab)
- snw1 (SNW domain containing 1)
- irx7 (iroquois homeobox 7)
- dbt (dihydrolipoamide branched chain transacylase E2)
- wnt11 (wingless-type MMTV integration site family, member 11)
- pou5f3 (POU domain, class 5, transcription factor 3)
- yap1 (Yes1 associated transcriptional regulator)
- ezh2 (enhancer of zeste 2 polycomb repressive complex 2 subunit)
- rad21a (RAD21 cohesin complex component a)
- sox11a (SRY-box transcription factor 11a)
- akap12b (A-kinase anchoring protein 12b)
- cxcl12b (C-X-C motif chemokine ligand 12b)
- selenoh (selenoprotein H)
- foxa3 (forkhead box A3)
- nucleolin (nucleolin multifunctional protein)
- stm (starmaker)
- snai1a (snail family zinc finger 1a)
- arf1 (ARF GTPase 1)
- bms1 (BMS1 ribosome biogenesis factor)
- nop10 (NOP10 ribonucleoprotein homolog (yeast))
- fgfr1a (fibroblast growth factor receptor 1a)
- pes1 (pescadillo ribosomal biogenesis factor 1)
- ctcf (CCCTC-binding factor (zinc finger protein))
- gspt1l (G1 to S phase transition 1, like)
- gar1 (GAR1 ribonucleoprotein)
- noto (notochord homeobox)
- hcfc1a (host cell factor C1a)
- gh1 (growth hormone 1)
- elavl1a (ELAV like RNA binding protein 1a)
- dvl2 (dishevelled segment polarity protein 2)
- vox (ventral homeobox)
- nom1 (nucleolar protein with MIF4G domain 1)
- e2f7 (E2F transcription factor 7)
- pnn (pinin, desmosome associated protein)
- sox11b (SRY-box transcription factor 11b)
- ryk (receptor like tyrosine kinase)
- smarca4a (SWI/SNF related BAF chromatin remodeling complex subunit ATPase 4a)
- wnt5b (wingless-type MMTV integration site family, member 5b)
- mych (myelocytomatosis oncogene homolog)
- id1 (inhibitor of DNA binding 1, HLH protein)
- lft1 (lefty1)
- cdt1 (chromatin licensing and DNA replication factor 1)
- qkia (QKI, KH domain containing, RNA binding a)
- chrd (chordin)
- lfng (LFNG O-fucosylpeptide 3-beta-N-acetylglucosaminyltransferase)
- fgf8a (fibroblast growth factor 8a)

Gene set: melanocyte apoptotic process
